# MHC protein binding

Organism: Caenorhabditis elegans
Source: Gene Ontology annotations
Aspect: molecular function
Evidence codes: IBA biological aspect of ancestor

Binding to a major histocompatibility complex molecule; a set of molecules displayed on cell surfaces that are responsible for lymphocyte recognition and antigen presentation.

Genes annotated directly (2):
- marc-4 (RING-CH-type domain-containing protein): enables, IBA
- marc-5 (RING-CH-type domain-containing protein): enables, IBA

Identifier: GO:0042287
Synonyms: major histocompatibility complex binding
Parent terms: is a signaling receptor binding
